GO term: cellular response to gravity
Species: Rattus norvegicus
Database: Gene Ontology annotations
Description: Any process that results in a change in state or activity of a cell (in terms of movement, secretion, enzyme production, gene expression, etc.) as a result of a gravitational stimulus.
Identifier: GO:0071258
Synonyms: cellular response to gravitational stimulus
Parent terms: is a response to gravity; is a cellular response to abiotic stimulus
Aspect: biological process
Evidence codes: IEP expression pattern

Genes annotated directly (2):
- Serpine1 (serpin family E member 1): involved in, IEP PMID:19574431
- Ptafr (platelet-activating factor receptor): involved in, IEP PMID:15659787
